Structure: Caa
Species: Caenorhabditis elegans
Database: WormBase anatomy annotations
Description: embryonic cell
Identifier: WBbt:0006358
Parent terms: is a embryonic cell

Genes expressed here (14):
- sun-1 (Sun domain-containing protein 1): WBPaper00006526
- plp-1 (Transcriptional activator plp-1): WBPaper00032400
- nhr-2 (Nuclear hormone receptor family member nhr-2): WBPaper00002779
- nhr-23 (Nuclear hormone receptor family member nhr-23): uncertain, WBPaper00003081
- mrg-1 (Mortality factor related protein 1): WBPaper00028985
- sdz-33 (F-box associated domain-containing protein sdz-33): WBPaper00024645
- mes-3 (Polycomb protein mes-3): WBPaper00005019
- unc-40 (Netrin receptor unc-40): WBPaper00002571
- inx-3 (Innexin-3): WBPaper00005835
- hcp-3 (Histone H3-like centromeric protein hcp-3): uncertain, WBPaper00005281
- pal-1 (Homeobox protein pal-1): WBPaper00002573; WBPaper00004499 | uncertain, WBPaper00025032
- scc-1 (Sister chromatid cohesion protein 1): WBPaper00005937
- sdz-36 (SKN-1 Dependent Zygotic transcript): WBPaper00024645
- sdz-4 (F-box domain-containing protein): WBPaper00024645

Genes expressed here: WBPaper00040986 (5):
- ref-1 (Regulator of fusion ref-1)
- hsp-3 (Heat shock 70 kDa protein C)
- F38C2.7 (C3H1-type domain-containing protein)
- egl-27 (Egg-laying defective protein 27;GATA-type domain-containing protein)
- hnd-1 (Hand transcription factor 1)
